receptor recycling (GO:0001881)
Homo sapiens, miEAA, GO Annotations indirect mature

microRNAs (304):
hsa-miR-4518, hsa-miR-513c-3p, hsa-miR-98-5p, hsa-miR-6804-3p, hsa-miR-4665-5p, hsa-miR-1207-3p, hsa-miR-6795-5p, hsa-miR-513a-3p, hsa-miR-8085, hsa-miR-3180-3p, hsa-miR-6875-3p, hsa-miR-6516-3p, hsa-miR-4643, hsa-miR-4732-5p, hsa-miR-1236-3p, hsa-miR-139-3p, hsa-miR-3664-3p, hsa-miR-6844, hsa-miR-6839-5p, hsa-miR-3175, hsa-miR-4739, hsa-miR-4705, hsa-miR-6809-3p, hsa-let-7d-5p, hsa-miR-627-3p,
hsa-miR-7843-3p, hsa-miR-196b-5p, hsa-miR-4270, hsa-miR-1321, hsa-miR-1260a, hsa-miR-1184, hsa-miR-4661-3p, hsa-miR-455-3p, hsa-miR-92a-3p, hsa-miR-196a-5p, hsa-miR-6864-3p, hsa-miR-615-3p, hsa-miR-4753-3p, hsa-miR-20a-5p, hsa-miR-6744-3p, hsa-let-7c-5p, hsa-miR-6870-5p, hsa-miR-6499-3p, hsa-miR-1343-5p, hsa-miR-3157-5p, hsa-miR-516b-5p, hsa-miR-329-3p, hsa-miR-4485-5p, hsa-miR-4691-3p, hsa-miR-7975,
hsa-miR-7-5p, hsa-let-7a-5p, hsa-miR-6867-3p, hsa-miR-410-3p, hsa-miR-8485, hsa-miR-124-3p, hsa-miR-539-5p, hsa-miR-500b-3p, hsa-miR-193b-3p, hsa-miR-1306-5p, hsa-miR-92b-3p, hsa-miR-6793-3p, hsa-miR-3180-5p, hsa-miR-340-3p, hsa-miR-1260b, hsa-miR-518c-5p, hsa-miR-6763-5p, hsa-miR-3616-5p, hsa-miR-7156-3p, hsa-miR-4458, hsa-miR-411-5p, hsa-let-7g-5p, hsa-miR-675-3p, hsa-miR-3156-3p, hsa-miR-579-3p,
hsa-miR-150-5p, hsa-miR-6728-5p, hsa-miR-7114-3p, hsa-miR-548t-3p, hsa-miR-324-3p, hsa-miR-5584-3p, hsa-miR-6847-5p, hsa-miR-548ap-3p, hsa-miR-574-5p, hsa-miR-1972, hsa-miR-2861, hsa-miR-4723-5p, hsa-miR-6765-3p, hsa-miR-4277, hsa-miR-297, hsa-miR-545-5p, hsa-miR-335-5p, hsa-miR-377-3p, hsa-miR-4722-5p, hsa-miR-5586-3p, hsa-miR-329-5p, hsa-miR-6887-5p, hsa-miR-4789-5p, hsa-miR-494-3p, hsa-let-7b-5p,
hsa-miR-5571-3p, hsa-miR-552-3p, hsa-miR-202-3p, hsa-miR-6816-5p, hsa-miR-3659, hsa-miR-6815-3p, hsa-miR-6878-3p, hsa-miR-1286, hsa-miR-4786-3p, hsa-miR-3149, hsa-miR-6792-3p, hsa-miR-4763-5p, hsa-miR-5010-5p, hsa-miR-6754-5p, hsa-miR-101-3p, hsa-miR-509-5p, hsa-miR-1292-3p, hsa-miR-6794-5p, hsa-miR-3940-3p, hsa-miR-149-3p, hsa-miR-3178, hsa-miR-4782-5p, hsa-miR-3672, hsa-miR-3613-3p, hsa-miR-6865-3p,
hsa-miR-6837-5p, hsa-miR-4755-3p, hsa-miR-766-3p, hsa-miR-4456, hsa-miR-590-3p, hsa-miR-1250-3p, hsa-miR-4425, hsa-miR-548aa, hsa-miR-138-5p, hsa-miR-3191-3p, hsa-miR-625-5p, hsa-miR-525-5p, hsa-miR-141-5p, hsa-miR-6715b-5p, hsa-miR-362-3p, hsa-miR-450b-3p, hsa-miR-4692, hsa-miR-3147, hsa-miR-658, hsa-miR-6807-3p, hsa-miR-7977, hsa-miR-567, hsa-miR-4486, hsa-miR-6832-5p, hsa-miR-6883-5p,
hsa-miR-133a-3p, hsa-miR-92b-5p, hsa-let-7e-5p, hsa-miR-615-5p, hsa-miR-29a-3p, hsa-miR-4649-5p, hsa-miR-629-3p, hsa-miR-6515-3p, hsa-miR-7154-3p, hsa-miR-6878-5p, hsa-miR-6769b-5p, hsa-miR-586, hsa-miR-6877-3p, hsa-miR-6516-5p, hsa-miR-3667-3p, hsa-miR-4789-3p, hsa-miR-6807-5p, hsa-miR-6769a-5p, hsa-miR-4441, hsa-miR-6731-5p, hsa-miR-378j, hsa-miR-7703, hsa-miR-548as-3p, hsa-miR-664b-3p, hsa-miR-217-5p,
hsa-miR-5581-5p, hsa-miR-6764-5p, hsa-miR-6893-3p, hsa-miR-6785-5p, hsa-miR-25-5p, hsa-miR-1234-3p, hsa-miR-5698, hsa-miR-4767, hsa-miR-7107-5p, hsa-miR-1908-5p, hsa-miR-7110-3p, hsa-miR-3924, hsa-miR-15b-3p, hsa-miR-4524a-3p, hsa-miR-873-5p, hsa-miR-1277-5p, hsa-miR-1266-5p, hsa-miR-92a-2-5p, hsa-miR-4768-5p, hsa-miR-4418, hsa-miR-511-3p, hsa-miR-769-3p, hsa-miR-3918, hsa-miR-223-5p, hsa-miR-6892-3p,
hsa-miR-4728-5p, hsa-miR-4716-3p, hsa-miR-6819-3p, hsa-miR-589-5p, hsa-miR-3605-5p, hsa-miR-1976, hsa-miR-6877-5p, hsa-miR-4525, hsa-miR-4267, hsa-miR-3065-3p, hsa-miR-132-5p, hsa-miR-4691-5p, hsa-miR-335-3p, hsa-miR-484, hsa-miR-939-3p, hsa-miR-5706, hsa-miR-6825-5p, hsa-miR-4472, hsa-miR-1912-3p, hsa-miR-4530, hsa-miR-1913, hsa-miR-4522, hsa-miR-4635, hsa-miR-384, hsa-miR-7845-5p,
hsa-miR-6758-3p, hsa-miR-6850-3p, hsa-miR-1299, hsa-miR-8060, hsa-miR-4320, hsa-miR-4793-3p, hsa-miR-6729-5p, hsa-miR-509-3-5p, hsa-miR-5582-5p, hsa-miR-4756-5p, hsa-miR-216b-3p, hsa-miR-520a-5p, hsa-let-7f-5p, hsa-miR-153-5p, hsa-miR-663a, hsa-miR-1295b-5p, hsa-miR-4488, hsa-miR-3664-5p, hsa-miR-548ay-3p, hsa-miR-6821-5p, hsa-miR-6867-5p, hsa-miR-1275, hsa-miR-1915-3p, hsa-miR-4713-5p, hsa-miR-1185-5p,
hsa-miR-3196, hsa-miR-4697-5p, hsa-miR-6513-5p, hsa-miR-937-5p, hsa-miR-661, hsa-miR-3150a-3p, hsa-miR-541-3p, hsa-miR-375-3p, hsa-miR-7109-3p, hsa-miR-7111-5p, hsa-miR-3679-5p, hsa-miR-370-3p, hsa-miR-6833-3p, hsa-miR-3180, hsa-miR-4500, hsa-miR-144-3p, hsa-miR-5702, hsa-miR-4795-5p, hsa-miR-4252, hsa-miR-4779, hsa-miR-6808-5p, hsa-miR-5696, hsa-let-7i-5p, hsa-miR-3668, hsa-miR-6749-3p,
hsa-miR-7851-3p, hsa-miR-214-3p, hsa-miR-188-3p, hsa-miR-548at-3p, hsa-miR-6893-5p, hsa-miR-4297, hsa-miR-4269, hsa-miR-573, hsa-miR-939-5p, hsa-miR-192-3p, hsa-miR-940, hsa-miR-3606-3p, hsa-miR-6729-3p, hsa-miR-654-5p, hsa-miR-4685-5p, hsa-miR-6827-3p, hsa-miR-4757-5p, hsa-miR-1237-5p, hsa-miR-4447, hsa-miR-383-3p, hsa-miR-6787-5p, hsa-miR-190a-3p, hsa-miR-5011-5p, hsa-miR-4514, hsa-miR-32-5p,
hsa-miR-216a-5p, hsa-miR-5089-5p, hsa-miR-652-5p, hsa-miR-466
